# cyclin-dependent protein serine/threonine kinase regulator activity

Organism: Candida albicans SC5314
Source: Gene Ontology annotations
Aspect: molecular function
Evidence codes: IBA biological aspect of ancestor; IDA direct assay; IEA electronic annotation; IGI genetic interaction; IMP mutant phenotype; ISS sequence or structural similarity

Modulates the activity of a cyclin-dependent protein serine/threonine kinase, enzymes of the protein kinase family that are regulated through association with cyclins and other proteins.

Genes annotated directly (6):
- CLB4 (B-type cyclin): enables, IMP PMID:15888543; ISS PMID:15888543; IBA
- CCN1 (Ccn1p): enables, IGI with SGD:S000000038, SGD:S000004812, SGD:S000006177 PMID:1409649; IGI with SGD:S000004812, SGD:S000006177, SGD:S000000038 PMID:7830719; ISS PMID:1409649; IBA
- CLN3 (cyclin): enables, IGI with SGD:S000006177, SGD:S000000038, SGD:S000004812 PMID:7830719; IBA
- CKS1 (cyclin-dependent protein kinase regulatory subunit): enables, IEA
- PCL5 (Pcl5p): enables, ISS PMID:15701793; IBA
- CLB2 (B-type cyclin): enables, IDA PMID:20639412; IDA PMID:8654974; IMP PMID:15888543; ISS PMID:8654974; 2 more

Genes annotated directly: enables, IBA (8):
- PHO80
- CAALFM_C302720WA (uncharacterized protein)
- PCL2 (cyclin)
- SSN8 (cyclin-dependent protein serine/threonine kinase regulator)
- PCL1 (Pcl1p)
- CAALFM_C101820CA (TFIIH complex kinase subunit)
- PCL7 (Pcl7p)
- CLG1 (Clg1p)

Further genes annotated to more specific terms (4):
- BUR2 (Bur2p)
- CAALFM_C104090CA (uncharacterized protein)
- SOL1 (Sol1p)
- TFB3 (TFIIH/NER complex subunit)

Identifier: GO:0016538
Parent terms: is a cyclin-dependent protein kinase regulator activity
Child terms with annotated genes: cyclin-dependent protein serine/threonine kinase inhibitor activity (1); cyclin-dependent protein serine/threonine kinase activator activity (6)
